Organism: Mus musculus
Source: miEAA, miRBase Seed family mature

microRNAs (2):
mmu-miR-7229-5p, mmu-miR-411-5p

microRNA set: AGUAGAC
